Mastocytosis
Homo sapiens, Harmonizome dataset DisGeNET Gene-Disease Associations

OMIM mapping confirmed by DO. [LS]. (Human Disease Ontology, DOID_350)

Link: https://www.disgenet.org/browser/0/1/0/C0024899
Set type: disease
Association: gene-disease associations curated from genetic association studies
Measurement: genetic association by data aggregation from genome-wide association and other genetic association studies

Genes (156):
ABL1, ABL2, AKT1, ALK, AR, ASXL1, BCL2, BCL2L1, BCR, BDNF, BRAF, BRD4, CALR, CASK, CASP3, CBFB, CBL, CCL2, CCL26, CD2, CD274, CD33, CD34, CD38, CD40LG,
CD44, CD47, CD52, CD72, CDA, CEACAM1, CEBPZ, CEL, CHIC2, CLEC11A, CLEC4D, CLU, CPA3, CPA4, ENPP3, EPO, ETNK1, FCER2, FGFR1, FH, FIP1L1, FLT3, FOXF1, HBM, HDC,
HMOX1, HSPG2, IDH2, IFNA1, IFNA13, IKZF1, IL13, IL2RA, IL3, IL31, IL33, IL37, IL3RA, IL4, IL4R, IL5, IL6, IL6R, IL9, ISG20, ISM1, ITGA5, ITGAV, JAK2, KIDINS220,
KIR2DL4, KIT, KITLG, KRAS, KRT14, LIN28B, LOC102724594, MAP2K7, MCAT, MCL1, MCPH1, MITF, MPL, MTOR, MYH11, NELL2, NGF, NOS1, NOS2, NPM1, NR0B2, NRAS, NRP2, NTRK1, OSM,
PARK7, PDCD1, PDGFRA, PDGFRB, PLK1, PRKG2, PTPN11, PTPN6, PTPRC, RASGRP4, RERE, RPL17, RPL17-C18orf32, RUNX1, RUNX1T1, RUNX2, SERPINB6, SETD2, SF3B1, SIRPA, SLAMF8, SLC16A1, SMN1, SMN2, SMPD1,
SNCA, SOAT1, SPATA2, SRSF2, SST, STAT3, STAT5A, STAT5B, TAC1, TACR1, TET2, TLR2, TLR3, TLR4, TLR9, TNFRSF10A, TNFRSF11B, TNFRSF8, TNFSF10, TNFSF11, TNFSF8, TPM3, TPSAB1, TPSB2, TPSD1,
TPT1, TRPV1, U2AF1, UBE2N, VIP, ZMYND10
